Transcription factor: ZNF286A (zinc finger protein 286A)
Species: Homo sapiens
Database: DoRothEA, low-confidence levels D and E
Confidence scale: A (highest, curated) to E (lowest, predicted from motifs or co-expression)

Confidence E, positive mode of regulation (270):
RBMX2, GPSM1, KCTD6, TULP3, SMAD5, ZSCAN9, RPS6KB1, ZNF761, SLC16A4, NKRF, POGK, MOSMO, ZNF283, TIAL1, PTPN2, HDX, ANKRD49, UTP6, HTRA2, PHF10, TDRP, PAXIP1, NLGN2, PTPN12, PHF11,
TARS3, CNOT4, PIP5K1A, ZFP90, THAP2, HERC4, KDM1A, SIKE1, PRIMPOL, RNASEH2C, MAX, RPL17, MED17, TAF1D, RCHY1, DCAF17, GOPC, KIF3A, ZNF512, KCTD17, PCM1, ZNF146, MITD1, ZNF263, DNAJC9,
ARMC10, DCP2, DLG4, FXR1, ZBTB26, ZNF24, ZNHIT6, ZBTB1, E2F5, ZNF799, HNRNPH1, ISY1, ZNF721, RNF8, P3H1, TRMT13, DUSP11, ZNF121, NASP, GOLGA6L9, CERS5, TGDS, PAXBP1, PCNX4, ZMYM1,
TRA2A, INPP4A, RBM22, WDR36, SPATS2, THUMPD2, S100PBP, AGO3, FGD1, TMEM81, DONSON, MAML1, NCKAP5L, ATG12, PHC1, PCID2, TEX30, PURB, CGAS, SCML2, ZNF260, UBFD1, ZNF419, PM20D2, EP400,
RBM4, FSAF1, ZC3H8, RAB34, RPS8, TEX10, ZNF614, RBM48, CPT1C, OTUD4, NAA16, MED28, ZCCHC8, FNTA, NUP42, ZNF562, POLG2, CBFB, CSNK2A2, GDF11, PRR3, ZNF286B, LIN7C, ABCB10, TMEM39B,
SFXN1, VMA21, ZNF84, PRKD3, TSHZ2, TDG, ZNF558, CCZ1B, ZNF230, CSRNP2, TUBGCP4, NRF1, ZNF346, ABCD4, SMO, BUB3, ZNF595, DDX55, HIKESHI, CRLF3, HACE1, THOC1, NSD3, VPS72, MYNN,
TBPL1, IQCB1, ZNF234, MRPL42, CSNK1G1, SNAPC1, SLC25A28, BBS5, NDUFAF7, DTWD1, ABI2, IST1, TSLIG2, ELMO2, ZNF567, FAM133B, FGFR1OP2, HAUS6, SMIM13, AP3M2, NAPB, DUSP12, MTERF3, LLGL1, ZNF22,
TMEM170A, RUBCN, POC1B, PAPOLA, CIBAR1, YEATS2, ZNF621, FAM216A, MDM4, TUBE1, HELB, EBPL, ZNF638, ZCCHC9, KLC1, CNTROB, SUPT20H, LRCH3, KIN, ARL10, NOL8, CEP135, GXYLT1, GLS, CEP97,
SUGT1, ZNF227, POFUT4, ZNF473, ILKAP, TASOR, PCNP, SNX27, ERCC5, CGRRF1, ZFP62, PPAT, MEX3A, CCNA2, TXLNA, ZFP82, ZNF343, GLMN, PAPOLG, PRDM2, C1orf52, CWC22, CHORDC1, ZNF354B, ZFP1,
PLRG1, HDAC1, GPBP1, CEP89, FAM234B, ETNK1, RBMX, TAF5, SYNGAP1, NKAPD1, TRAPPC2, ODF2L, GOLM1, PBX2, METTL4, ZNF354A, UPF3B, SHFL, MPRIP, PDCD7, ZMYM4, SNRNP48, ZNF510, CEP170, TMEM67,
UBE2W, CNTNAP1, ZNF615, EXOSC3, ZNF420, KIAA0753, RAB2B, ZNF607, EED, ZNF746, ZNF37A, PPP4R2, BIVM, ARMCX2, CHTOP, CNEP1R1, METTL6, BMI1, ZC3H11A, STK38
